Transcription factor: CSRNP1 (cysteine and serine rich nuclear protein 1)
Species: Homo sapiens
Database: ChEA3 tissue library, endocrine glands
Content: genes co-expressed with the factor in samples of this tissue

Co-expressed genes (300):
ERRFI1, SLC25A25, DUSP14, SERTAD1, SRF, ATF3, CCN1, CNNM4, MCL1, ARC, BMP2, CRY1, SOCS3, AMOTL2, KDM6B, EGR3, EMP1, KLF6, VPS37B, TP53BP2, NFIL3, JUNB, JUND, GBP1, ITPRIP,
PXDC1, LONRF3, ARL14, TSC22D2, PIM3, PLEKHO2, JUN, PPP1R15B, SYS1, EGR2, WEE1, SP4, BACH1, MAFG, KLF10, CCN2, HBEGF, TENT5B, ZSWIM6, SQSTM1, GADD45B, PRNP, MIDN, CIMAP1C, KLF5,
PALM2AKAP2, TAMALIN, SLC19A2, KLF2, SH3RF1, GMEB2, CEBPB, KLHL21, ZNF263, LITAF, CLCF1, ZBTB21, TNFAIP3, DUSP1, TIPARP, FOSB, EPG5, MAFK, RP11-631M6.3, ZSWIM4, MARK2P8, GEM, AGR3, SGMS2, ATP13A3,
METRNL, TRIB1, GPRC5A, CREBRF, ERF, RMND5A, TNRC18P1, MCTP1, HECA, AC068491.3, TPPP, HIVEP2, ITPKC, RP5-1049G16.4, UBC, ADNP2, ETF1, ELL2, RRAGC, RP11-745A24.1, RP11-274J7.3, DOK5, FEM1C, USP36, NGF,
PPP1R15A, MXD1, B3GNT5, RP11-18B3.2, MAPK6, SWAP70, ZNF280A, MID1, SKI, FOXJ1, SMCR8, SMAD7, RNF103, ABHD5, NBPF19, CHD2, PNRC2, TNFSF9, TRMT61A, SIRT1, SERTAD2, VPS18, ZBTB43, NR4A1, ELL,
NBPF10, RNF19B, CEP295NL, H1-6, MOB2, BCL2L11, RBM12, CELF1, KDSR, RBM15, DUSP3, GNA13, GOLGA2P11, MPP3, PLAGL2, PHF8, TENT4A, TRIML1, DIPK2A, DKK1, RP11-59E19.3, FERMT2, FKBP15, TP53TG5, ST13P12,
IL20, DGKD, AC133644.3, RPS3P2, RP11-397P13.6, CTBP2P8, RP11-299H22.4, RP11-299H22.3, NR1D2, TOB2, CHD1, UBTD2, CCNT2, CBX4, CLDND1, ZNF670, RELT, FHIP1A, AC091813.2, CCNT1, CBX5P1, C11orf87, EPHA2, ATG2A, PRDM2,
PDHA1P1, RARA, GNPDA1, YOD1, FOXD1, CAVIN1, BAIAP2, KDM6A, MAT2A, RP11-95M15.2, VEZF1, CDK5R1, PELI1, RP11-235P11.1, ZNF335, ZNF787, AC073109.2, CDR2, DUSP4, PHF1, FNIP1, FOXO3, AC002075.3, RNF103-CHMP3, ZNF654,
SETP6, CTD-2287O16.3, TNFRSF12A, SPMIP2, RNF114, LMNA, VAC14, SKIL, RP11-618P13.1, RFPL4A, STX3, AC009303.3, LONRF2P1, ZBTB2, SPRY4, AC004945.1, SDC4, RYBP, RP11-78F17.3, TUFT1, NCOA3, NR1D1, DYRK3, COLEC10, IER5,
HBP1, PTPRR, ANO3, CTD-2102P23.1, LINC00431, RLF, PYDC2, PLEKHM1, RP11-651J20.1, TATDN1P1, CDKN1A, LATS2, TAF4B, MAPRE1, HIVEP1, OTUD3, RP11-693N9.2, MMP3, MOB3C, OSER1, PDE7B, MEX3C, IRS2, NLRP10, SNAI1,
ZHX2, LRTM3, PWWP2A, CTD-2540L5.9, RP11-575G13.2, ZBED6, SRP72P2, HCG4B, CALCR, ZNF878, PPTC7, RP11-536L3.4, ITPRID2, HEXB, ANKRD50, TMPRSS11F, EPHB2, NUP98, AC139712.2, DRC2, RP11-294C11.7, POU5F1P5, CWC22, ILRUN, NAP1L4P1,
SNAPC1, LEMD3, OCLM, SPAG9, OR4Q1P, RRAD, KLF7, RFX1, GCNT7, ZNF805, SPSB1, ZNF672, ALOXE3, H1-10, SGCZ, CYCSP38, FOXJ3, RP11-294C11.8, MYSM1, KCTD7, MTND5P26, GABRQ, CD164, RP11-294C11.11, TYRO3P
